HOXB7 (homeobox B7)
Homo sapiens, ChEA3 tissue library, muscle

Content: genes co-expressed with the factor in samples of this tissue

Co-expressed genes (300):
EXO5, RP11-27I1.4, RP11-481L19.2, OVCA2, DUXAP8, RP11-104G3.2, GPN1, AC108938.5, ZFP90, RPSAP41, RP11-453E17.3, TMED6, AC093724.2, RP11-10K17.3, GLYCTK, REP15, NOL12, SLC25A1P5, RP11-145E5.5, RP11-844P9.2, PRIM2, RIOX1, UBXN8, LMO7DN, GS1-259H13.13,
MIPEPP3, ATG101, SCAMP1, HNRNPCP2, SMURF2P1, TEN1, TP53TG3D, RP11-1223D19.1, RP11-763B22.3, LINC03124, CALHM6, ZNF512, STRIP1, PRPF31, FADD, CTD-2116N17.1, RP11-55J15.2, AC092835.2, EIF2B2, LA16C-306E5.2, SAPCD1, E2F4, ALDH3B1, DEFB109B, BEND3P1,
AC243587.1, HMGN2P5, DEFB109D, FLVCR2, RP11-475I24.9, CDIPTOSP, AC010547.9, ATE1OSP, TRIM26BP, ZNF137P, UBE2Q2P16, CDK3, RP11-81A22.5, UGT2B7, RP11-697N18.3, RP11-83J16.3, RP11-551L14.8, RP11-335G20.7, RP4-614O4.11, IFITM4P, SPTLC1P1, AC018804.6, ACMSD, RP11-495P10.10, PFN1P3,
ALX3, RP11-343C2.9, WHR1B, PDE4DIPP4, AC144568.4, CYP4F2, ULK4P2, XXBAC-BPG32J3.20, PPP1R2P1, IGHE, ENPP7P3, RAB44, C14orf93, RP11-508N22.9, UOX, RP11-119H12.5, RNF2P1, CEACAM20, RP5-937E21.8, CTD-2547E10.6, CPLX3, RP11-343C2.7, GS1-600G8.4, RP11-369J21.13, PLGLB2,
GIMD1, AC025263.3, GLUD1P6, MBLAC1, REG3A, RNASE2, ESRRAP2, LMAN1L, RP11-403P17.5, YTHDF3, CLEC20A, FAM25A, SULT1A3, C11orf97, CTD-2285G11.1, SIGLEC22P, PDZK1P1, RP11-77K12.5, OR7E101P, CTD-2313N18.7, SNX18P26, NME2P1, TMEM247, TDH, NUPR2,
FAM25BP, AC003958.1, KRT41P, RP11-727A23.1, RP11-322N21.2, MANEAL, RP11-586K12.13, RP11-1223D19.2, RP11-403I13.4, CTC-459F4.6, AC004381.8, IMPA1P1, RP3-465N24.5, PSPC1P1, RAB40AL, PFN1P4, DEFB131A, RP11-141C7.5, SAA2-SAA4, CSPG4P5, FAM187B2P, RP11-119D9.4, RNF186, C3orf85, RNY4P13,
XX-FW81066F1.2, RP11-73B2.6, RP11-433C9.3, RP11-15B24.3, CYP4A26P, RNASE3, TMEM61, MRPL35P3, LBX2, CDRT15, AC090958.5, RP11-262H14.11, ANTXRLP1, RNASE7, PPP1R2P6, RP11-23J9.6, RP11-382B18.5, MS4A15, PRSS2, RP11-322E11.6, TRGV3, AC245100.1, SRA1, CTD-2666L21.1, OR5H5P,
PHKG2, FAM86EP, AL365273.1, RP11-848G14.2, ZBTB45P1, INHCAP, CD99P1, ANTXRL, ANKRD62P1, KLRA1P, AC005779.2, AC007389.1, AGAP7P, UCHL3, RP11-402G3.5, CHST4, TCL1B, PARP4P3, ENPP7P4, OOSP1, RP11-266K4.1, HSD3B1, TEX21P, C16orf46, KCTD14,
H3P4, AGAP10P, SFTA2, TRDC, ZNF57, SERHL2, ACSM4, ATXN3L, CTC-479C5.6, EEF1DP2, RP11-96L14.7, VPS11, UBE2Q2P6, GRAMD4P2, ALPP, RP11-402G3.3, PPP1R2P2, AGAP13P, OR4A40P, RP11-403I13.9, RP11-23J9.7, RP11-1221G12.2, FAM86HP, HSFY2, RP11-119F19.4,
HLA-J, FAM187A, KRTAP5-2, RP11-204M4.2, RP11-505K9.4, RP11-100G15.10, RP11-131M6.1, ERLEC1P1, RP11-106M3.2, GJB4, RP11-346J10.2, OR4N2, GLUD1P3, RBFA, PGBD4P3, HCG22, NBPF5P, RAET1G, POLR1E, FAM74A3, CSPG4P3Y, PGA5, CSPG4P4Y, MUC22, RP11-211N8.3,
GPR78, SLX1A, MT1X, HLA-DRB6, C20orf204, RP11-69H7.2, RPS21P4, TPTE2P3, RP11-294C11.9, RP11-723O4.3, OR6E1P, RP11-486O13.5, CHMP4A, CELF6, PKD1L3, MC1R, GPAA1P2, RP11-182J1.14, RP11-529I21.2, SRD5A2, SMIM2, RP11-401E5.2, IFT70B, NR2E3, GLUD1P2,
AC009120.3, MGAM2, RP11-274B21.13, RP11-672F9.1, DEFA5, RP11-50E11.2, NUP210P3, OVOL1, RP11-464D20.2, RP11-192N10.2, RP11-303G3.6, RP3-461F17.3, PGA4, RP11-248C1.3, SNX18P2, RAB40A, DEFB109A, SPDYE18, GOLGA8M, H2BP1, AC241585.1, RP13-644M16.4, CENPN, CYP4F25P, SRD5A3
